Set: Adenoma of large intestine
Species: Homo sapiens
Database: Enrichr library DisGeNET
Set type: genes associated with a disease
Resource: https://www.disgenet.org

Genes (257):
SEPTIN9, ABCC2, ABCG2, ACF, ADH1C, AFAP1, AGER, AKR1A1, AKT2, ALDH2, ALOX12, ALOX15, ALOX5, ALX4, AMACR, APC, APEX1, APOE, ARNT, ATM, AURKA, BAAT, BAG1, BCL2, BCL2L1,
BHMT, BMP4, BRAF, CA8, CASR, CCND1, CD44, CD58, CD74, CDH1, CDH2, CDH3, CDKN2A, CEMIP, CHEK2, CLU, COL2A1, CORO2A, CRP, CSE1L, CTLA4, CXCL1, CXCL12, CXCL5, CXCL8,
CXCR4, CYP1A1, CYP1A2, CYP2B6, CYP2C9, CYP2D6, CYP2E1, CYP4F3, CYP7A1, DIDO1, DNMT3B, DRD2, DVL2, E2F4, EEF1G, EGF, EGFR, EIF5A2, EPCAM, EPHA1, EPHB2, EPHX1, EPS8, ERCC2, ERVK-11,
ERVK-19, ESR1, ETS1, ETV4, EXO1, FAP, FASN, FEN1, FHIT, FJX1, FRZB, FSCN1, FTHL17, FTO, GABPA, GCLC, GCLM, GLI1, GLS, GOT2, GREM1, GSTA1, GSTK1, GSTM1, GSTP1,
GSTT1, HEPHL1, HFE, HIC1, HIF1A, HLA-A, HLA-DRB1, HMGB1, HNP1, HPGD, HPGDS, HPP1, HRAS, IGF1, IGF2, IHH, IL10, IL13, IL1B, IL21, IL23R, IL33, IL4, IL4R, IL6,
INSR, IRS1, IRS2, ITGA4, KLF4, KRAS, LCN2, LEP, LEPR, LGR5, LIG3, LLGL1, LOX, LUM, MAL, MET, MGMT, MIR1288, MIR137, MIR15A, MIR17, MIR17HG, MIR21, MIR378A, MLH1,
MMP1, MMP3, MMP7, MPZ, MSH2, MSH6, MT-CO1, MT-CO2, MTAP, MTHFR, MTOR, MTR, MTRR, MUC2, MUC5AC, MUC6, MUCL3, MUTYH, MYC, NAT1, NAT2, NAT8B, NDRG1, NDRG2, NFE2L2,
NHERF1, NPRL2, NQO1, NR0B1, NTHL1, ODC1, OGG1, OSBPL1A, PARP1, PCNA, PFKFB3, PLA2G1B, PLA2G2A, PLA2G6, PLAU, PLG, PMP22, POLB, POLD1, POLE, PPARD, PPARG, PRIMA1, PRSS50, PSMD10,
PTGDR2, PTGES, PTGS1, PTGS2, PTPRM, PVR, PYCARD, RASSF1, RASSF2, RBM39, REG4, RETREG1, RN7SL263P, RRM2B, RUNX3, SELENOP, SEMA3A, SEMA3F, SFRP2, SHH, SHMT1, SLC10A2, SLC19A1, SLC25A21, SLC2A1,
SLCO2A1, SLCO6A1, SLIT3, SNAI1, SOX17, STAT3, STK11, STS, SULT1A1, TENT5A, TFDP2, TGFB1, TIMP1, TNFRSF10A, TNFRSF10B, TP53, TPX2, TRAK1, TSPO, TWIST1, TXNDC5, TXNRD1, TYMS, UGT1A6, USP44,
VCAN, VDR, VEGFA, VIM, XPC, XRCC1, XRCC3
